Disease: retinal macular dystrophy
Species: Mus musculus
Database: Alliance of Genome Resources disease annotations
Description: A macular degeneration characterized by non-progression or slow progression and drusen-like deposits in varying degrees.
Identifier: DOID:0070438
Synonyms: MCDR
Parent terms: is a autosomal dominant disease; is a macular degeneration
Child terms with annotated genes: North Carolina macular dystrophy (1); retinal macular dystrophy 4 (1); retinal macular dystrophy 2 (1)
Evidence codes: TAS traceable author statement

Associated genes (1):
- Chst5 (carbohydrate sulfotransferase 5): implicated, TAS (Chst5<em1Lixie>) PMID:37480470

Further genes annotated to more specific terms (3):
Clec3b, Prdm13, Prom1
